Organism: Drosophila melanogaster
Source: Gene Ontology annotations
Aspect: biological process
Evidence codes: IMP mutant phenotype

Genes annotated directly (3):
- lwr (lesswright): acts upstream of, IMP PMID:21203476
- Spn27A (Serpin 27A): involved in, IMP PMID:15749104
- Uba2 (Ubiquitin-like activating enzyme 2): acts upstream of, IMP PMID:21203476

GO term: negative regulation melanotic encapsulation of foreign target
Any process that stops, prevents or reduces the frequency, rate or extent of melanotic encapsulation of foreign target.
Identifier: GO:0140540
Parent terms: is a negative regulation of immune effector process; is a negative regulation of melanization defense response; is a regulation of melanotic encapsulation of foreign target
Regulates: negatively regulates melanotic encapsulation of foreign target
